Cell type: Fibroblasts, Sinus node
Species: Mus musculus
Database: singleCellBase
Subtypes: Fibroblasts 1; Fibroblasts 2
Papers: Quantitative proteomics and single-nucleus transcriptomics of the sinus node elucidates the foundation of cardiac pacemaking
Tissue: Sinus node

Markers, PMID 31253831 (1):
Col1a1 Fbn1 Ddr2 Lama2 Lamc1 Pcsk6 Gpc6 Rbms3 4930578G10Rik

Markers, PMID 31253831 (1):
Col1a1 Fbn1 Ddr2 Lama2 Lamc1 Pcsk6 Gpc6 Rbms3 Mecom 4930578G10Rik
